actin filament bundle assembly
Xenopus tropicalis, Gene Ontology annotations

The assembly of actin filament bundles; actin filaments are on the same axis but may be oriented with the same or opposite polarities and may be packed with different levels of tightness.

Identifier: GO:0051017
Parent terms: is a cellular component assembly; is a actin filament bundle organization
Child terms with annotated genes: contractile actin filament bundle assembly (6); parallel actin filament bundle assembly (2)
Aspect: biological process
Evidence codes: IBA biological aspect of ancestor; IEA electronic annotation

Genes annotated directly: acts upstream of or within, IEA | involved in, IBA (4):
fscn1, lcp1, pls1, pls3

Genes annotated directly: involved in, IBA (12):
- aif1l (allograft inflammatory factor 1-like)
- baiap2 (BAI1-associated protein 2)
- baiap2l1 (BAI1 associated protein 2 like 1)
- baiap2l2 (BAI1 associated protein 2 like 2)
- cald1 (caldesmon 1)
- espn (espin)
- espnl (espin like)
- fam107a (family with sequence similarity 107 member A)
- fscn2 (fascin actin-bundling protein 2, retinal)
- lima1 (LIM domain and actin binding 1)
- limd2 (LIM domain containing 2)
- LOC100485322 (brain-specific angiogenesis inhibitor 1-associated protein 2)

Further genes annotated to more specific terms (8):
- cul3 (cullin 3)
- fam171a1 (family with sequence similarity 171 member A1)
- fmn1 (formin 1)
- fmn2 (formin 2)
- itgb5 (integrin subunit beta 5)
- phactr1 (phosphatase and actin regulator 1)
- rhoa (ras homolog family member A)
- tnfaip1 (TNF alpha induced protein 1)
